Set: MP_INCREASED_CIRCULATING_MAGNESIUM_LEVEL
Species: Mus musculus
Database: MSigDB 2026.2.Mm, Mammalian Phenotype Ontology
Description: an elevation in the blood concentration of magnesium
Exact source: MP:0010092

Members (26):
Kcne2, Tead3, Ints12, Klhl18, Trrap, Sgms1, Cul3, Slc12a1, S100b, Cyb561, Nr0b1, Cxcr2, Slc2a9, Dph6, Akr1b1, Ifih1, Dynlrb2, Trmt10a, Xk, Slc20a2, Bbs4, Lonrf3, Dbn1, Casr, Rhbdf2,
Pfn1
